pelvic girdle skeleton
Mus musculus, Alliance of Genome Resources curated wild-type expression

Identifier: EMAPA:18028
Parent terms: part of skeleton
Child terms with annotated genes: acetabular region (5); ilium cartilage condensation (8); pubis pre-cartilage condensation (3); ilium (10); pubis (4); pelvic girdle cartilage condensation (9); pelvic girdle pre-cartilage condensation (4)
Aspect: anatomical structure

Genes expressed here (245):
- Pfkfb3: (TS23, RNA in situ) PMID:21267068
- Stard3nl: (TS23, RNA in situ) PMID:21267068
- Sult1c2: (TS23, RNA in situ) PMID:21267068
- Cyfip2: (TS23, RNA in situ) PMID:21267068
- Phospho1: (TS23, RNA in situ) PMID:21267068
- Timp1: (TS25, RNA in situ) PMID:2120112; (TS23, RNA in situ) PMID:2120112
- Cyp26a1: (TS22, RNA in situ) PMID:11744378
- Mir721: (TS23, RNA in situ) PMID:21267068
- Arsb: (TS23, RNA in situ) PMID:21267068
- Cdkn3: (TS23, RNA in situ) PMID:21267068
- Svop: (TS23, RNA in situ) PMID:21267068
- Foxc2: (TS23, RNA in situ) PMID:21267068
- Ext1: (TS23, RNA in situ) PMID:21267068
- Rflna: (TS23, RNA in situ) PMID:21267068
- Grem1: (TS23, RNA in situ) PMID:21267068
- Ssr1: (TS23, RNA in situ) PMID:21267068
- E330013P04Rik: (TS23, RNA in situ) PMID:21267068
- Pax1: (TS21, RNA in situ) PMID:7607069
- Col15a1: (TS23, RNA in situ) PMID:21267068
- Fam163b: (TS23, RNA in situ) PMID:21267068
- Mir493: (TS23, RNA in situ) PMID:21267068
- Peli2: (TS23, RNA in situ) PMID:21267068
- Ptch1: (TS23, RNA in situ) PMID:21267068
- Fam91a1: (TS23, RNA in situ) PMID:21267068
- U2af1: (TS23, RNA in situ) PMID:21267068
- Acot6: (TS23, RNA in situ) PMID:21267068
- Gale: (TS23, RNA in situ) PMID:21267068
- Cdkl4: (TS23, RNA in situ) PMID:21267068
- Mir375: (TS23, RNA in situ) PMID:21267068
- Mir34c: (TS23, RNA in situ) PMID:21267068
- Mvp (major vault protein): (TS23, RNA in situ) PMID:21267068
- Mir434 (microRNA 434): (TS23, RNA in situ) PMID:21267068
- Gaa: (TS23, RNA in situ) PMID:21267068
- Mir34b: (TS23, RNA in situ) PMID:21267068
- Kcnd2: (TS23, RNA in situ) PMID:21267068
- Mir671: (TS23, RNA in situ) PMID:21267068
- H2-T22 (histocompatibility 2, T region locus 22): (TS23, RNA in situ) PMID:21267068
- Cd248: (TS23, RNA in situ) PMID:21267068
- Zc3h18: (TS23, RNA in situ) PMID:21267068
- Nexmif: (TS23, RNA in situ) PMID:21267068
- Cadm2 (cell adhesion molecule 2): (TS23, RNA in situ) PMID:21267068
- Olfml2b: (TS23, RNA in situ) PMID:21267068
- P3h2 (prolyl 3-hydroxylase 2): (TS21, RNA in situ) PMID:18798549
- Ascl2: (TS23, RNA in situ) PMID:21267068
- Mettl22: (TS23, RNA in situ) PMID:21267068
- Rarg: (TS23, RNA in situ) PMID:21267068
- Arhgap27: (TS23, RNA in situ) PMID:21267068
- Tsga10ip: (TS23, RNA in situ) PMID:21267068
- Mia: (TS23, RNA in situ) PMID:21267068
- Acsbg1: (TS23, RNA in situ) PMID:21267068
- Wwp2: (TS23, RNA in situ) PMID:21267068
- Tnfaip1 (tumor necrosis factor, alpha-induced protein 1 (endothelial)): (TS23, RNA in situ) PMID:21267068
- Cebpz: (TS23, RNA in situ) PMID:21267068
- Foxp1: (TS23, RNA in situ) PMID:21267068
- Mir470: (TS23, RNA in situ) PMID:21267068
- Runx1: (TS23, RNA in situ) PMID:21267068
- Scx: (TS23, RNA in situ) PMID:21267068
- Cytl1: (TS23, RNA in situ) PMID:21267068
- Col8a1: (TS23, RNA in situ) PMID:21267068
- Mir218-1: (TS23, RNA in situ) PMID:21267068
- Tbcc: (TS23, RNA in situ) PMID:21267068
- Unc5cl: (TS23, RNA in situ) PMID:21267068
- Dcbld1: (TS23, RNA in situ) PMID:21267068
- Zfp553: (TS23, RNA in situ) PMID:21267068
- Matn1: (TS23, RNA in situ) PMID:21267068
- Cenps: (TS23, RNA in situ) PMID:21267068
- Emp3: (TS23, RNA in situ) PMID:21267068
- Foxp2: (TS23, RNA in situ) PMID:21267068
- Mir676: (TS23, RNA in situ) PMID:21267068
- Gsc: (TS23, RNA in situ) PMID:21267068
- Tmc5: (TS23, RNA in situ) PMID:21267068
- Papss2 (3'-phosphoadenosine 5'-phosphosulfate synthase 2): (TS23, RNA in situ) PMID:21267068
- Nans (N-acetylneuraminic acid synthase (sialic acid synthase)): (TS23, RNA in situ) PMID:21267068
- Zcchc3: (TS23, RNA in situ) PMID:21267068
- Cfap119: (TS23, RNA in situ) PMID:21267068
- Mir503: (TS23, RNA in situ) PMID:21267068
- Mospd2: (TS23, RNA in situ) PMID:21267068
- Dad1: (TS23, RNA in situ) PMID:21267068
- Pcdhga12: (TS23, RNA in situ) PMID:21267068
- Cfap97d2: (TS23, RNA in situ) PMID:21267068
- Copb1: (TS23, RNA in situ) PMID:21267068
- Mir697: (TS23, RNA in situ) PMID:21267068
- Mir218-2: (TS23, RNA in situ) PMID:21267068
- Magi1: (TS23, RNA in situ) PMID:21267068
- Or13e8: (TS23, RNA in situ) PMID:21267068
- Shc2: (TS23, RNA in situ) PMID:21267068
- Fbln7: (TS23, RNA in situ) PMID:21267068
- Tnfsf4: (TS23, RNA in situ) PMID:21267068
- Haus4: (TS23, RNA in situ) PMID:21267068
- Adrm1: (TS23, RNA in situ) PMID:21267068
- Arhgap12: (TS23, RNA in situ) PMID:21267068
- Itga11: (TS23, RNA in situ) PMID:21267068
- Chrdl1: (TS21, RNA in situ) PMID:11118896
- Pcdhb10: (TS23, RNA in situ) PMID:21267068
- Tmc1: (TS23, RNA in situ) PMID:21267068
- Tnc: (TS23, RNA in situ) PMID:21267068
- Cpm: (TS23, RNA in situ) PMID:21267068
- Klf9: (TS23, RNA in situ) PMID:21267068
- Mir350: (TS23, RNA in situ) PMID:21267068
- Runx3: (TS23, RNA in situ) PMID:21267068
- Bhlhb9: (TS23, RNA in situ) PMID:21267068
- Esr1: (TS25, immunohistochemistry) PMID:18513276; (TS24, immunohistochemistry) PMID:18513276; 2 more
- Mir763: (TS23, RNA in situ) PMID:21267068
- Scn5a: (TS23, RNA in situ) PMID:21267068
- Mir140: (TS23, RNA in situ) PMID:21267068
- Sfi1: (TS23, RNA in situ) PMID:21267068
- Mir291a: (TS23, RNA in situ) PMID:21267068
- Ltbp3 (latent transforming growth factor beta binding protein 3): (TS23, RNA in situ) PMID:21267068
- Upk2: (TS23, RNA in situ) PMID:21267068
- Mir291b: (TS23, RNA in situ) PMID:21267068
- Runx2: (TS23, RNA in situ) PMID:21267068
- Cul7: (TS23, RNA in situ) PMID:21267068
- Plcg2: (TS23, RNA in situ) PMID:21267068
- Cit: (TS23, RNA in situ) PMID:21267068
- Fzr1: (TS23, RNA in situ) PMID:21267068
- Fat3: (TS23, RNA in situ) PMID:21267068
- Slc34a1: (TS23, RNA in situ) PMID:21267068
- Foxi1: (TS23, RNA in situ) PMID:21267068
- Slc25a39 (solute carrier family 25, member 39): (TS23, RNA in situ) PMID:21267068
- Mir484: (TS23, RNA in situ) PMID:21267068
- Colec12: (TS23, RNA in situ) PMID:21267068
- Ubxn10: (TS23, RNA in situ) PMID:21267068
- Kif5a: (TS23, RNA in situ) PMID:21267068
- Ndufv2: (TS23, RNA in situ) PMID:21267068
- 2310057M21Rik: (TS23, RNA in situ) PMID:21267068
- Plekhb1: (TS23, RNA in situ) PMID:21267068
- Trmt10a: (TS23, RNA in situ) PMID:21267068
- Atp6v0a2: (TS23, RNA in situ) PMID:21267068
- Mir615 (microRNA 615): (TS23, RNA in situ) PMID:21267068
- Chst8: (TS23, RNA in situ) PMID:21267068
- Fry: (TS23, RNA in situ) PMID:21267068
- Klk7: (TS23, RNA in situ) PMID:21267068
- Zfp469: (TS23, RNA in situ) PMID:21267068
- Mir497: (TS23, RNA in situ) PMID:21267068
- Ebi3: (TS23, RNA in situ) PMID:21267068
- Mir93: (TS23, RNA in situ) PMID:21267068
- Satb2: (TS23, RNA in situ) PMID:21267068
- Gucy1a1: (TS23, RNA in situ) PMID:21267068
- Itpr3: (TS23, RNA in situ) PMID:21267068
- Bcl9l: (TS23, RNA in situ) PMID:21267068
- Lepr: (TS23, RNA in situ) PMID:21267068
- Nom1: (TS23, RNA in situ) PMID:21267068
- Synpo: (TS23, RNA in situ) PMID:21267068
- Aqp1: (TS23, RNA in situ) PMID:21267068
- Mir326 (microRNA 326): (TS23, RNA in situ) PMID:21267068
- Hhip: (TS23, RNA in situ) PMID:21267068
- Mir331: (TS23, RNA in situ) PMID:21267068
- Unc5c (unc-5 netrin receptor C): (TS23, RNA in situ) PMID:21267068
- Tmem132d: (TS23, RNA in situ) PMID:21267068
- Col20a1: (TS23, RNA in situ) PMID:21267068
- Cops7b: (TS23, RNA in situ) PMID:21267068
- Tcam1: (TS23, RNA in situ) PMID:21267068
- Pop5: (TS23, RNA in situ) PMID:21267068
- Nrf1: (TS23, RNA in situ) PMID:21267068
- Dct: (TS23, RNA in situ) PMID:21267068
- Crygd: (TS23, RNA in situ) PMID:21267068
- Prob1: (TS23, RNA in situ) PMID:21267068
- Actrt2: (TS23, RNA in situ) PMID:21267068
- Angptl2: (TS23, RNA in situ) PMID:21267068
- Spmip6: (TS23, RNA in situ) PMID:21267068
- Col27a1: (TS23, RNA in situ) PMID:21267068
- Pik3c3: (TS23, RNA in situ) PMID:21267068
- Ing4: (TS23, RNA in situ) PMID:21267068
- Cthrc1: (TS23, RNA in situ) PMID:21267068
- Thy1: (TS23, RNA in situ) PMID:21267068
- Clca3a1: (TS23, RNA in situ) PMID:21267068
- Krt27: (TS23, RNA in situ) PMID:21267068
- Hmga2: (TS23, RNA in situ) PMID:21267068
- Fcgrt: (TS23, RNA in situ) PMID:21267068
- Trpv4: (TS23, RNA in situ) PMID:21267068
- Tut7 (terminal uridylyl transferase 7): (TS23, RNA in situ) PMID:21267068
- Pdc: (TS23, RNA in situ) PMID:21267068
- Mir540: (TS23, RNA in situ) PMID:21267068
- Epyc (epiphycan): (TS23, RNA in situ) PMID:21267068
- Msrb3: (TS23, RNA in situ) PMID:21267068
- Rap1gap: (TS23, RNA in situ) PMID:21267068
- Mir300: (TS23, RNA in situ) PMID:21267068
- Fam174b: (TS23, RNA in situ) PMID:21267068
- Cxxc4: (TS23, RNA in situ) PMID:21267068
- Mir292: (TS23, RNA in situ) PMID:21267068
- Mir320: (TS23, RNA in situ) PMID:21267068
- Tmem50b: (TS23, RNA in situ) PMID:21267068
- Ofcc1: (TS22, RNA in situ) PMID:19766735
- Lyz3: (TS23, RNA in situ) PMID:21267068
- Mdfi: (TS23, RNA in situ) PMID:21267068
- Cd59a: (TS23, RNA in situ) PMID:21267068
- Brpf3: (TS23, RNA in situ) PMID:21267068
- Rgs7: (TS23, RNA in situ) PMID:21267068
- Ccn4: (TS23, RNA in situ) PMID:21267068
- Cyp26b1: (TS22, RNA in situ) PMID:11744378
- Hoxc12: (TS21, RNA in situ) PMID:7848872
- Mvk: (TS23, RNA in situ) PMID:21267068
- Tnmd: (TS23, RNA in situ) PMID:21267068
- C1qtnf7: (TS23, RNA in situ) PMID:21267068
- Mapk8ip2: (TS23, RNA in situ) PMID:21267068
- Mir501: (TS23, RNA in situ) PMID:21267068
- Apba2: (TS23, RNA in situ) PMID:21267068
- Pde1b: (TS23, RNA in situ) PMID:21267068
- Klf2: (TS23, RNA in situ) PMID:21267068
- Cep152: (TS23, RNA in situ) PMID:21267068
- Panx3: (TS23, RNA in situ) PMID:21267068
- Eln: (TS23, RNA in situ) PMID:21267068
- Gpc1: (TS23, RNA in situ) PMID:21267068
- Mir770: (TS23, RNA in situ) PMID:21267068
- Unc5a: (TS23, RNA in situ) PMID:21267068
- Ccn2: (TS23, RNA in situ) PMID:21267068
- Commd9: (TS23, RNA in situ) PMID:21267068
- Fgfr2: (TS24, RNA in situ) PMID:7655084; (TS22, RNA in situ) PMID:7655084; 1 more
- Hpse (heparanase): (TS23, RNA in situ) PMID:21267068
- Frmd8: (TS23, RNA in situ) PMID:21267068
- Stk36: (TS23, RNA in situ) PMID:21267068
- Ptp4a1: (TS26, RNA in situ) PMID:10194868
- Hlx (H2.0-like homeobox): (TS22, RNA in situ) PMID:8901056
- Col9a1: (TS23, RNA in situ) PMID:21267068
- Aoc1l3 (amine oxidase copper containing 1-like 3): (TS23, RNA in situ) PMID:21267068
- Dnajc18: (TS23, RNA in situ) PMID:21267068
- Noa1: (TS23, RNA in situ) PMID:21267068
- Pop4: (TS23, RNA in situ) PMID:21267068
- Tgfbi: (TS23, RNA in situ) PMID:21267068
- Podn: (TS23, RNA in situ) PMID:21267068
- Smpd3: (TS23, RNA in situ) PMID:21267068
- Gpa33: (TS23, RNA in situ) PMID:21267068
- Mir668 (microRNA 668): (TS23, RNA in situ) PMID:21267068
- Pdx1: (TS23, RNA in situ) PMID:21267068
- Ar: (TS26, immunohistochemistry) PMID:11735006
- Trps1: (TS23, RNA in situ) PMID:21267068
- Rasl11b: (TS23, RNA in situ) PMID:21267068
- Gpr19: (TS23, RNA in situ) PMID:21267068
- Kcnmb1: (TS23, RNA in situ) PMID:21267068
- Htra1: (TS23, RNA in situ) PMID:21267068
- Cadps2: (TS23, RNA in situ) PMID:21267068
- Atp8b2: (TS23, RNA in situ) PMID:21267068
- Tox: (TS23, RNA in situ) PMID:21267068
- Fgfrl1: (TS23, RNA in situ) PMID:21267068; (TS25, RNA in situ) PMID:12813049
- P4ha3: (TS23, RNA in situ) PMID:21267068
- Zc3h7a: (TS23, RNA in situ) PMID:21267068
- Lars1: (TS23, RNA in situ) PMID:21267068
- Bmp7: (TS23, RNA in situ) PMID:7605753; (TS22, RNA in situ) PMID:7605753; 1 more
- Irx5: (TS23, RNA in situ) PMID:21267068
- A530013C23Rik (RIKEN cDNA A530013C23 gene): (TS23, RNA in situ) PMID:21267068
- Caly (calcyon neuron-specific vesicular protein): (TS23, RNA in situ) PMID:21267068
- P3h1: (TS21, RNA in situ) PMID:18798549
- Stk35: (TS23, RNA in situ) PMID:21267068
- Pcp4: (TS23, RNA in situ) PMID:21267068
- Kank1: (TS23, RNA in situ) PMID:21267068

Further genes annotated to more specific terms (21):
- Bmpr1b (bone morphogenetic protein receptor, type 1B)
- Ccn1 (cellular communication network factor 1)
- Clmb (calcimembrin)
- Col1a1 (collagen, type I, alpha 1)
- Col2a1 (collagen, type II, alpha 1)
- Col5a2 (collagen, type V, alpha 2)
- Enpp2 (ectonucleotide pyrophosphatase/phosphodiesterase 2)
- Fancc (Fanconi anemia, complementation group C)
- Fn1 (fibronectin 1)
- Hmcn1 (hemicentin 1)
- Hr (Hr, lysine demethylase and nuclear receptor corepressor)
- Ihh (Indian hedgehog)
- Il11ra2 (interleukin 11 receptor subunit alpha 2)
- Paqr4 (progestin and adipoQ receptor family member IV)
- Pax3 (paired box 3)
- Prdm1 (PR domain containing 1, with ZNF domain)
- Sox5 (SRY (sex determining region Y)-box 5)
- Sox6 (SRY (sex determining region Y)-box 6)
- Sox9 (SRY (sex determining region Y)-box 9)
- Thbs2 (thrombospondin 2)
- Zfp445 (zinc finger protein 445)
